tubulinopathy
Xenopus tropicalis, Alliance of Genome Resources disease annotations

A congenital nervous system abnormality characterized by complex cortical malformations including in most cases dysmorphic basal ganglia that has material basis in mutation in one or more of the tubulin genes.

Identifier: DOID:0112227
Parent terms: is a autosomal genetic disease; is a congenital nervous system abnormality
Evidence codes: IEA electronic annotation

Associated genes (10):
- tubb4a (tubulin beta 4A class IVa): implicated via orthology, IEA based on TUB2 (Sce)
- tubb (tubulin beta class I): implicated via orthology, IEA based on TUB2 (Sce)
- tuba1cl.3 (tubulin alpha 1c like, gene 3): implicated via orthology, IEA based on Tuba1a (Mmu)
- tubb2b (tubulin beta 2B class IIb): implicated via orthology, IEA based on TUB2 (Sce)
- tuba1cl (tubulin alpha 1c like gene 1): implicated via orthology, IEA based on Tuba1a (Mmu)
- tubb1 (tubulin beta 1 class VI): implicated via orthology, IEA based on TUB2 (Sce)
- LOC100497157 (tubulin alpha-1A chain): implicated via orthology, IEA based on Tuba1a (Mmu)
- tubb4b (tubulin beta 4B class IVb): implicated via orthology, IEA based on TUB2 (Sce)
- tubb3 (tubulin beta 3 class III): implicated via orthology, IEA based on TUB2 (Sce)
- tubb6 (tubulin beta 6 class V): implicated via orthology, IEA based on TUB2 (Sce)
